TUBB4A (Homo sapiens): relations recorded in MSigDB transcription factor motif sets

TUBB4A has its expression controlled by BACH1; BACH2; CBFA2T2; CBFA2T3; ESRRA; GTF2A1; GTF2A2; HNF1A; HOXA4; IL10; JUN; LEF1; MAZ; MEIS1; MYOD1; MYOG; NFE2; NR3C1; PAX4; PGR; POU2F1; REPIN1; RFX1; SF1; SOX5.
TUBB4A has its expression controlled by TFAP4; TGIF1; VSX1.